Organism: Homo sapiens
Source: miEAA, miRTarBase mature

microRNAs (44):
- hsa-miR-6766-5p
- hsa-miR-6734-5p
- hsa-miR-6782-5p
- hsa-miR-372-5p
- hsa-miR-508-5p
- hsa-miR-373-5p
- hsa-miR-621
- hsa-miR-1914-3p
- hsa-miR-4651
- hsa-miR-4446-3p
- hsa-miR-423-5p
- hsa-miR-657
- hsa-miR-4435
- hsa-miR-608
- hsa-miR-125a-3p
- hsa-miR-5088-5p
- hsa-miR-4710
- hsa-miR-654-5p
- hsa-miR-541-3p
- hsa-miR-4716-5p
- hsa-miR-548s
- hsa-miR-6738-5p
- hsa-miR-371b-5p
- hsa-miR-371a-5p
- hsa-miR-3158-3p
- hsa-miR-6756-5p
- hsa-miR-6843-3p
- hsa-miR-4701-5p
- hsa-miR-3663-5p
- hsa-miR-4766-3p
- hsa-miR-3908
- hsa-miR-4755-3p
- hsa-miR-5697
- hsa-miR-3187-3p
- hsa-miR-4703-5p
- hsa-miR-4781-3p
- hsa-miR-5194
- hsa-miR-616-5p
- hsa-miR-6848-3p
- hsa-miR-3665
- hsa-miR-3184-5p
- hsa-miR-588
- hsa-miR-3942-5p
- hsa-miR-6131

microRNA set: C22orf39
